mir196a
Homo sapiens, Harmonizome dataset GeneRIF Biological Term Annotations

Set type: biological term
Association: gene-biological term associations from literature-supported statements describing functions of genes
Measurement: association by literature curation

Genes (19):
- ANXA1 (annexin A1)
- BMP4 (bone morphogenetic protein 4)
- CDKN1B (cyclin dependent kinase inhibitor 1B)
- COL1A1 (collagen type I alpha 1 chain)
- COL1A2 (collagen type I alpha 2 chain)
- ERG (ETS transcription factor ERG)
- FOXO1 (forkhead box O1)
- HOXA5 (homeobox A5)
- HOXB7 (homeobox B7)
- HOXC8 (homeobox C8)
- MIR196A1 (microRNA 196a-1)
- MIR196A2 (microRNA 196a-2)
- MIR196B (microRNA 196b)
- MIR21 (microRNA 21)
- MIR217 (microRNA 217)
- NFKBIA (NFKB inhibitor alpha)
- NTN4 (netrin 4)
- TGFB1 (transforming growth factor beta 1)
- VEGFA (vascular endothelial growth factor A)
